split hand-foot malformation 1 with sensorineural hearing loss
Homo sapiens, GenCC gene-disease validity submissions

Identifier: MONDO:0009080

Genes (1):
- DLX5 (distal-less homeobox 5): limited (autosomal recessive, Ambry Genetics); strong (autosomal dominant, Labcorp Genetics (formerly Invitae)) PMID:22121204 PMID:24496061; supportive (autosomal recessive, Orphanet) PMID:22121204; limited (autosomal recessive, G2P) PMID:22121204; 1 more
